Compounds and their targets, DGIdb
Organism: Homo sapiens
Each line gives the genes, then the name.

GRM5 (inhibitor; ChEMBL) -> LY545694
GRM5 (inhibitor; ChEMBL, TTD) -> MAVOGLURANT
GRM5 (inhibitor; GuideToPharmacology) -> ACDPP
GRM5 (modulator; ChEMBL) -> RASEGLURANT
GRM5 (modulator; ChEMBL, GuideToPharmacology, TTD) -> DIPRAGLURANT
GRM5 (modulator; ChEMBL, GuideToPharmacology, TTD) -> BASIMGLURANT
GRM5 (modulator; ChEMBL, TTD) -> RG7342
GRM5 (modulator; ChEMBL, TdgClinicalTrial) -> AZD2066
GRM5 (modulator; DTC, GuideToPharmacology) -> AZD6538
GRM5 (modulator; DTC, GuideToPharmacology) -> AZD9272
GRM5 (modulator; GuideToPharmacology) -> COMPOUND 8 [PMID: 15482908]
GRM5 (modulator; GuideToPharmacology) -> GRN-529
GRM5 (modulator; GuideToPharmacology) -> COMPOUND 16A [PMID: 14697765]
GRM5 (modulator; GuideToPharmacology) -> COMPOUND 29B [PMID: 20809633]
GRM5 (modulator; GuideToPharmacology) -> LSN2814617
GRM5 (modulator; GuideToPharmacology) -> VU0360172
GRM5 (modulator; GuideToPharmacology) -> FENOBAM ANHYDROUS
GRM5 (modulator; GuideToPharmacology) -> COMPOUND 41 [PMID: 23434029]
GRM5 (modulator; GuideToPharmacology) -> COMPOUND 11A [PMID: 14697765]
GRM5 (modulator; GuideToPharmacology) -> MTEP
GRM5 (modulator; GuideToPharmacology) -> BOMA
GRM5 (modulator; GuideToPharmacology) -> COMPOUND 24D [PMID: 23357634]
GRM5 (modulator; GuideToPharmacology) -> MTEB
GRM5 (modulator; GuideToPharmacology) -> CDPPB
GRM5 (modulator; GuideToPharmacology) -> GSK2210875
GRM5 (modulator; GuideToPharmacology) -> LSN2463359
GRM5 (modulator; GuideToPharmacology) -> CPPZ
GRM5 (modulator; GuideToPharmacology) -> VU0404251
GRM5 (modulator; GuideToPharmacology) -> VU0409551
GRM5 (modulator; GuideToPharmacology) -> [3H]CTEP
GRM5 (modulator; GuideToPharmacology) -> VU-1545
GRM5 (modulator; GuideToPharmacology) -> PTEB
GRM5 (modulator; GuideToPharmacology) -> CPPHA
GRM5 (modulator; GuideToPharmacology) -> ADX-47273
GRM5 (modulator; GuideToPharmacology) -> COMPOUND 10 [PMID: 15482908]
GRM5 (modulator; GuideToPharmacology) -> COMPOUND 13 [PMID: 15686941]
GRM5 (modulator; GuideToPharmacology) -> COMPOUND 10 [PMID: 15482906]
GRM5 (modulator; GuideToPharmacology) -> COMPOUND 30 [PMID: 21757343]
GRM5 (modulator; GuideToPharmacology) -> COMPOUND 18 [PMID: 21927650]
GRM5 (modulator; GuideToPharmacology) -> CTEP
